Organism: Mus musculus
Source: Enrichr library MGI Mammalian Phenotype Level 4 2024
Set type: genes associated with a phenotype
Resource: http://www.informatics.jax.org/

Genes (122):
6430548M08Rik Abcd3 Akr1b1 App Aqp3 Arhgap18 Arpc1b Atp6v1h Bace2 Baz1b Bcar3 Borcs6 Bscl2 C1qc Ca4 Cachd1 Casp4 Casr Cdc73 Chct1 Clec2d Col4a5 Cpe Crh Cxcr2
Cpn1 Cyp24a1 Dlx3 Dnah5 Dnajc30 Dnase1l2 Dsg1a Duox2 Duoxa2 Eftud2 Eif2ak2 Erap1 Fam184b Fam234b Fbxo42 Fgf23 Foxj3 Galnt3 Gcgr Gimap6 Gm2a Gna11 Gng12 Gpd1 Grhl3
Gys2 Hectd1 Hnf4a Hspa4l Itch Itga8 Jak1 Kcnh6 Kctd1 Kdm4c Kl Lepr Lonrf2 Lonrf3 Lrba Lrrc3 Lrrc41 Men1 Mxd4 Ndfip2 Ndufs1 Nfatc2ip Nipsnap3a Nrsn2 Paqr6
Pdgfd Pdpn Pgap4 Pgpep1 Pierce2 Plxnc1 Pmpca Pof1b Prelp Ptdss1 Pth1r Rnf144b Rxfp2 Samd9l Satb2 Scarb2 Scube3 Sepsecs Slc12a1 Slc25a4 Slc26a1 Slc28a1 Slc34a1 Slc34a3 Slc4a4
Slc9a3 Slitrk4 Smc6 Xdh Sptlc3 Syt17 Tcf21 Tmem218 Tmem237 Tmem68 Tmprss6 Trim33 Ttc39a Txnip Ube2i Umod Wdr37 Zdhhc20 Zfp106 Zfp445 Zmym4 ZNF226

Gene set: Increased Circulating Calcium Level MP:0000194
